Na+ channel, amiloride-sensitive
Homo sapiens, Harmonizome dataset InterPro Predicted Protein Domain Annotations

Link: https://www.ebi.ac.uk/interpro/entry/IPR001873
Set type: protein domain
Association: protein-protein domain associations by sequence similarity to domain signatures
Measurement: association by computational motif search

Genes (9):
ASIC1 ASIC2 ASIC3 ASIC4 ASIC5 SCNN1A SCNN1B SCNN1D SCNN1G
